Transcription factor: HES2 (hes family bHLH transcription factor 2)
Species: Homo sapiens
Database: DoRothEA, low-confidence levels D and E
Confidence scale: A (highest, curated) to E (lowest, predicted from motifs or co-expression)

Confidence E, negative mode of regulation (832):
A2ML1, AACS, ABCA13, ABCC3, ABCC4, ABCG5, ABI2, ABR, ABTB3, ACAD8, ACBD7, ACER1, ACOT9, ACRBP, ACSS1, ADAP1, ADGRA1, ADGRD2, ADGRF1, ADNP2, ADPGK, ADSS1, ADTRP, AKAP17A, AKR1B10,
AKR1B15, ALDH1A3, ALDH1L1, ALDH3A1, ALDH3B2, ALDH4A1, ALOX12, ALS2CL, ANKS4B, ANO9, ANTKMT, ANXA8L1, AP1S3, APOC2, ARAP1, ARHGAP27, ARHGAP32, ARHGAP36, ARHGAP45, ARHGAP8, ARID3B, ARL16, ARMH3, ARRDC1, ASPG,
ATN1, ATP10B, ATP13A4, ATP1B4, ATP2C2, ATP5PF, ATP6V1C2, AVPR2, B3GALT5, B3GNT6, B4GALNT2, B4GALNT3, BAIAP2L1, BARX2, BCL2L14, BEAN1, BICDL1, BICRA, BIRC5, BNIPL, BOLA2B, BRSK1, BRSK2, BSPRY, C14orf93,
C16orf96, C19orf48P, C1orf198, C1orf210, C2CD2, C6orf132, CA5A, CACNA1B, CALML3, CAMSAP3, CAMTA1, CAPG, CAPN1, CAPN12, CAPNS2, CARD14, CARHSP1, CASP8, CASTOR3P, CAVIN2, CBFA2T3, CBR3, CCDC102B, CCDC120, CCDC126,
CCDC198, CCDC40, CCDC57, CCDC92, CCNB2, CCNO, CCPG1, CD164L2, CD7, CDC20, CDC23, CDC42BPG, CDCA4, CDCP1, CDH1, CDH3, CDHR1, CDK5R1, CDK6, CELSR1, CEMIP, CENPI, CENPM, CERS3, CES2,
CFAP43, CFAP74, CFAP97D1, CFHR1, CFL2, CFTR, CHLSN, CHST6, CHTOP, CIART, CITED2, CKMT1A, CKMT1B, CLCA2, CLCNKB, CLDN3, CLDN4, CLIP1, CLK4, CMTM2, CNKSR1, CNR2, COQ4, CORO2A, CORO7,
COX6B2, COXFA4L3, CPA4, CPEB1, CREG2, CRTC3, CRYBB1, CRYBB3, CRYBG1, CRYBG2, CSTB, CTNND1, CTSV, CTTN, CWH43, CXADR, CYB5R3, CYP20A1, CYP3A5, CYP4F8, CYSRT1, CYTH1, DAGLB, DAPL1, DAPP1,
DAZAP1, DBN1, DCTN6, DEGS2, DENND1C, DENND2C, DGKA, DHRS1, DLC1, DLX3, DMKN, DNAH3, DNAJC15, DNAJC22, DNMBP, DNPEP, DPEP1, DPM2, DQX1, DRAXIN, DSC2, DSC3, DSG3, DSP, DSTN,
DUOX1, DUOX2, DYDC1, DYNC2I2, E2F2, EBP, EFNA3, EFNA4, EHMT1, EID1, EIF1AX, EIF3CL, EIF3H, ELAPOR1, ELF3, ELL3, ELMO3, EN2, ENOPH1, EOGT, EPCIP, EPHA1, EPHA10, EPHX3, EPS8L1,
EPS8L2, ESPN, ESRP2, EXD1, EXOG, EXPH5, EYA2, EZH2, F11R, F12, FAAH2, FADS6, FAM120C, FAM156A, FAM156B, FAM182B, FAM184B, FAM9C, FAT2, FBXW5, FCRL2, FERMT2, FGD1, FGFR3, FHDC1,
FJX1, FOXA1, FOXM1, FOXN1, FOXP3, FPR2, FUNDC2, FUT2, FUT6, FXYD3, GABRB3, GABRP, GAK, GALE, GALNT12, GALNT13, GALNT3, GBP6, GCNT3, GDA, GFOD1, GGA1, GGT6, GIP, GIPC1,
GIPR, GJB2, GJB3, GJB5, GLB1L3, GLDN, GM2A, GMFG, GMPPA, GNA15, GNAI1, GPI, GPM6A, GPM6B, GPR15LG, GPRC5C, GPRIN2, GPX2, GRAMD2A, GRAP2, GRB7, GREB1, GRHL2, GRK4, GRM5,
GSDMC, GSG1, GSTCD, GTF3A, GTPBP3, GUCY1A2, GYG1, GYPA, GYPB, GYPE, H2BC26, HAS3, HDAC4, HECW1, HGH1, HHLA1, HHLA2, HIP1R, HKDC1, HLA-C, HMGA1, HMGCL, HMGCR, HNF1A, HNRNPA1,
HNRNPDL, HOOK1, HOOK2, HRG, HSFX2, HSPBP1, HSPD1, HSPE1, HSPE1-MOB4, IAPP, IFIT3, IFNLR1, IFT38, IGF2BP3, IGSF3, IGSF9, IKZF1, IL11, IL13, IL16, IL18, IL20RB, IL31, IL36G, INAVA,
ING5, INO80C, INPP5B, IPPK, IQANK1, IRF4, IRF6, IRX4, ITGA7, ITGAM, JADE1, JMJD1C, JMY, JUP, KATNA1, KAZN, KCMF1, KCNA7, KCNJ15, KCNK6, KCTD1, KDF1, KIAA0930, KIAA2012, KIF26A,
KIF4A, KIR3DX1, KLC3, KLHDC4, KLHL26, KLK12, KMT5C, KNDC1, KNL1, KPNA3, KRT15, KRT32, KRT34, KRT5, KRT78, KRTCAP3, L3MBTL1, LAD1, LAMB3, LAMB4, LARGE2, LARP4B, LARP6, LDHAL6B, LIMK2,
LINC02914, LIPH, LMAN2L, LMNTD2, LNX1, LPAR2, LPAR3, LPAR5, LRATD1, LRRC23, LRRC26, LRRC56, LSG1, LTB4R, LTB4R2, LY6D, LY6H, LYPD3, MAB21L3, MAB21L4, MACC1, MACROH2A1, MAL2, MAP3K9, MAPK13,
MAPK3, MAPK8IP3, MAPKAPK3, MARK2, MARS1, MARVELD2, MARVELD3, MCF2L2, MCRIP1, MEAK7, MED12, MEI1, MET, MFAP3L, MFN1, MGAT4B, MGST2, MIA2, MINK1, MIR9-1HG, MKRN1, MKRN2OS, MNMIP1, MOGAT3, MPC1L,
MPZL3, MRAS, MRFAP1, MROH1, MRPL33, MS4A10, MS4A5, MSH5, MSRB3, MTFR1, MUC6, MYCL, MYH14, MYH8, MYMK, MYO19, MYOCD, NADSYN1, NBEAL2, NCBP1, NCBP3, NCCRP1, NCLN, NDUFAF7, NECTIN1,
NECTIN4, NGLY1, NHERF1, NHSL3, NIBAN3, NID1, NIPAL1, NKPD1, NLRP12, NLRP2, NMT2, NOP14, NPFFR1, NPHS1, NSMF, NT5C, NUAK2, NWD1, OLFM1, ONECUT1, OPLAH, OR1F1, OR6C1, ORC6, OSBPL1A,
OTOP2, OVOL1, P2RY2, P3H2, PACSIN1, PAK6, PARD6G, PARVA, PARVB, PAX9, PC, PCCB, PCLAF, PDE2A, PDE6A, PDIA4, PERM1, PES1, PEX26, PFKL, PGBD1, PGGT1B, PGLYRP3, PGLYRP4, PHB1,
PHF24, PHLPP2, PHYHIP, PIDD1, PIK3R4, PIP5K1C, PKD2L2, PKIB, PKMYT1, PKP1, PKP3, PLA2G10, PLA2G4D, PLA2G4E, PLA2G4F, PLB1, PLCH2, PLEC, PLEKHG5, PLEKHG6, PLEKHH1, PLEKHN1, PLET1, PLIN3, PLK1,
PLPP2, POF1B, POLE4, POLR2K, POMT1, PPP1CA, PPP1R12B, PPP1R12C, PPP1R13L, PPP1R14C, PPP1R16A, PPP2R3B, PRC1, PRDM15, PRKX, PROM2, PRRG2, PRSS22, PRSS27, PRSS50, PRTN3, PRUNE2, PSCA, PSD4, PTCD3,
PTK6, PXDNL, RAB11FIP4, RAB25, RAB3B, RAB3IL1, RAB8A, RAD9A, RAET1E, RAET1L, RAP1GAP2, RAPGEFL1, RASAL1, RASEF, RBFOX1, RBM3, RCAN1, RCC2, RDH12, REEP4, RFX5, RGS12, RGS9, RHBDF2, RHBDL2,
RHBG, RHCG, RHOD, RHOV, RITA1, RNF149, RNF216, RNF222, RNF223, RNF43, RPEL1, RPF2, RPGRIP1, RPL29, RPS6KL1, RPUSD3, RREB1, RSPO4, S100A14, S100A16, S100A2, SACK1B, SACK1C, SACK1E, SACK1F,
SACK1G, SACK1H, SAG, SAPCD2, SCMH1, SCN2A, SDC1, SDC3, SDCBP2, SDHAF1, SDS, SEC14L1, SELENBP1, SELENOI, SELENOO, SEMA4A, SENP1, SERINC5, SERPINB12, SERPINB4, SERPINB5, SFN, SGPP2, SH2D3A, SH3BP1,
SH3BP2, SH3PXD2B, SIRT2, SKA1, SKP1, SLC12A8, SLC13A5, SLC15A1, SLC16A3, SLC17A5, SLC1A5, SLC23A1, SLC25A22, SLC26A10P, SLC28A2, SLC2A7, SLC30A3, SLC33A2, SLC37A1, SLC39A2, SLC4A11, SLC4A8, SLC51A, SLC52A1, SLC6A11,
SLC6A8, SLC6A9, SLC9A4, SLFN14, SMAD2, SMAGP, SMIM10, SMIM10L1, SMPD2, SNX24, SPINK5, SPINT1, SPINT2, SPMIP9, SPRY1, SPTBN2, SRC, SRD5A1, SSH3, ST14, STAP2, STARD10, STIL, STMN1, STPG3,
STRC, STXBP2, SUGP2, SULF1, SUOX, SVOP, SYBU, SYCP2L, SYNCRIP, SYNGAP1, SYNJ2, SYTL1, TACSTD2, TBC1D2, TCP11, TEF, TEKTIP1, TET2, TET3, TEX101, TFAP2A, TFEB, TFR2, TGFA, THOC3,
THOP1, TICAM1, TINCR, TJP3, TKFC, TLCD1, TLE5, TMC6, TMEM134, TMEM154, TMEM184A, TMEM212, TMEM238, TMEM240, TMEM45B, TMEM79, TMEM91, TMIGD2, TMPRSS11A, TMPRSS13, TMPRSS2, TMPRSS4, TNFRSF18, TNK2, TNNI2,
TOP3A, TP53AIP1, TP63, TP73, TPD52L2, TRABD, TRAF4, TRAP1, TRAPPC11, TRAPPC9, TRIM29, TRIM64, TRIM72, TRIM74, TRMU, TSPAN10, TSPO, TSSK3, TSTD3P, TTC22, TTC39A, TTC7B, TTF2, TTLL12, TUBA8,
TVP23B, TVP23C, TVP23C-CDRT4, TXN, TYRP1, TYSND1, U2AF1, UBE2Q2, UGT1A7, UGT8, UNC13A, UPK1B, USP11, USP36, USP43, USP46, USP49, USP6NL, UTS2, UVSSA, VARS2, VAV3, VDR, VGLL4, VSIG1,
WDR19, WDR62, WDR91, WNK3, WNT7B, XKR9, YOD1, YY2, ZBTB8B, ZC3H11D, ZCCHC14, ZDHHC13, ZFYVE21, ZIK1, ZIM3, ZMYM6, ZMYND11, ZNF185, ZNF197, ZNF254, ZNF296, ZNF33B, ZNF341, ZNF556, ZNF585B,
ZNF683, ZNF696, ZNF726, ZNF750, ZNRF2, ZP3, ZYG11A
